Organism: Homo sapiens
Source: TFLink, small-scale evidence

Targets (4):
- AFP (alpha fetoprotein): inferred by curator [TRRUST]; PMID 29087512, 23837980
- CCNA2 (cyclin A2): chromatin immunoprecipitation assay, inferred by curator [GTRD, ReMap, TRRUST]; PMID 22406477, 29087512, 29126285, 27924024
- CCNE1 (cyclin E1): chromatin immunoprecipitation assay, inferred by curator [GTRD, ReMap, TRRUST]; PMID 22406477, 29087512, 29126285, 27924024
- HNF1A (HNF1 homeobox A): chromatin immunoprecipitation assay, inferred by curator [GTRD, ReMap, TRRUST]; PMID 29126285, 29087512, 18194454, 27924024

Transcription factor: ZHX2 (zinc fingers and homeoboxes 2)
